Curated Gene Ontology annotations of one organism
Evidence codes: ISS sequence or structural similarity

mitochondrial inner membrane (cellular component, GO:0005743)
- MT-CYB (Cytochrome b): located in, ISS

Organism: Pronolagus randensis
